Phenotype: no uterus
Species: Caenorhabditis elegans
Database: WormBase phenotype annotations
Description: Animals lack the portion of the somatic gonad which encloses the fertilized eggs after their passage through the spermatheca (Wormatlas).
Identifier: WBPhenotype:0000401
Parent terms: is a reproductive system development variant; is a tissue phenotype

Genes whose perturbation gives this phenotype (1):
- gon-1 (A disintegrin and metalloproteinase with thrombospondin motifs gon-1;Peptidase M12B domain-containing protein): (allele) WB:WBVar00143863
